# VCP-NPL4-UFD1 AAA ATPase complex

Organism: Macaca mulatta
Source: Gene Ontology annotations
Aspect: cellular component
Evidence codes: IBA biological aspect of ancestor; IEA electronic annotation

A multiprotein ATPase complex required for the efficient dislocation of ER-lumenal degradation substrates, and their subsequent proteolysis by the proteasome. In budding yeast, this complex includes Cdc48p, Npl4p and Ufd1p proteins. In mammals, this complex includes a hexamer of VCP/p97 (a cytosolic ATPase) and trimers of each of its cofactors UFD1L and NPL4 (NPLOC4) (e.g. a 6:3:3 stoichiometry).

Genes annotated directly (4):
- NPLOC4 (NPL4 homolog, ubiquitin recognition factor): part of, IEA; IBA
- UFD1 (ubiquitin recognition factor in ER associated degradation 1): part of, IBA; IEA
- F6TSW2: part of, IBA
- RNF125 (ring finger protein 125): part of, IBA; IEA

Genes annotated directly: part of, IEA (5):
- FAF1 (Fas associated factor 1)
- FAF2 (Fas associated factor family member 2)
- UBXN1 (UBX domain protein 1)
- UBXN7 (UBX domain protein 7)
- VCP (valosin containing protein)

Identifier: GO:0034098
Synonyms: p97-Ufd1-Npl4 complex
Parent terms: is a membrane protein complex; is a endoplasmic reticulum protein-containing complex; part of endoplasmic reticulum membrane
